Gene list: DENTAL CARIES (DECAYED, MISSING AND FILLED TOOTH SURFACES)
Species: Homo sapiens
Database: Enrichr library GWAS Catalog 2025
Set type: genes mapped to variants associated with a trait
Resource: https://www.ebi.ac.uk/gwas

Genes (20):
- ACP4 (acid phosphatase 4)
- ARHGEF16 (Rho guanine nucleotide exchange factor 16)
- CD33 (CD33 molecule)
- CRHBP (corticotropin releasing hormone binding protein)
- F2R (coagulation factor II thrombin receptor)
- FKBP14 (FKBP prolyl isomerase 14)
- GRHL1 (grainyhead like transcription factor 1)
- HES1 (hes family bHLH transcription factor 1)
- HS3ST4 (heparan sulfate-glucosamine 3-sulfotransferase 4)
- IQGAP2 (IQ motif containing GTPase activating protein 2)
- KLF11 (KLF transcription factor 11)
- KLK1 (kallikrein 1)
- KLK4 (kallikrein related peptidase 4)
- LSG1 (large 60S subunit nuclear export GTPase 1)
- NOD1 (nucleotide binding oligomerization domain containing 1)
- PDIA6 (protein disulfide isomerase family A member 6)
- POLD1 (DNA polymerase delta 1, catalytic subunit)
- S100Z (S100 calcium binding protein Z)
- SIGLEC9 (sialic acid binding Ig like lectin 9)
- TAF1B (TATA-box binding protein associated factor, RNA polymerase I subunit B)
